Organism: Drosophila melanogaster
Source: Gene Ontology annotations
Aspect: molecular function
Evidence codes: IEA electronic annotation

Genes annotated directly (2):
- CG33934 (uncharacterized protein): enables, IEA
- CG7309 (uncharacterized protein): enables, IEA

Further genes annotated to more specific terms (15):
aralar1 GC1 Indy Ucp4A Indy-2 Dic2 sea CG6893 GC2 Eaat2 Eaat1 Dic3 CG16736 CG1907 Dic1

GO term: C4-dicarboxylate transmembrane transporter activity
Enables the transfer of C4-dicarboxylate from one side of a membrane to the other.
Identifier: GO:0015556
Parent terms: is a dicarboxylic acid transmembrane transporter activity
Child terms with annotated genes: oxaloacetate transmembrane transporter activity (5); malate transmembrane transporter activity (6); succinate transmembrane transporter activity (9); L-aspartate transmembrane transporter activity (6)
